Transcription factor: GSC (goosecoid homeobox)
Species: Homo sapiens
Database: ChEA3, Enrichr query co-occurrence library
Content: the 300 genes that most often appear with the factor in gene lists submitted for enrichment analysis

Co-occurring genes (294):
PITX2 EOMES MSX1 GATA3 TBX3 GBX2 SIX1 GATA6 MSX2 BHLHE40 TWIST1 TINAGL1 IRX3 AURKB PITX1 OSER1 SOX2 DLEC1 FOXA2 OTX2 EGR1 FOXA1 EBF2 GATA2 EGR2
PAX9 BARX1 TBX15 TFAP2C GATA4 OSR2 EN1 PDGFRA LMX1B ALX4 FOS LHX1 CYP1B1 KLF4 NR2F2 TFAP2A EBF1 MAFB SFRP2 FOXD3 NTN1 PTP4A3 RORA CYP26A1 SOX17
LPAR1 SALL1 SLC6A2 EBF3 NCOA3 FOXC1 LHX2 LEF1 FST NR5A2 MEIS1 SOX9 SFRP1 TBX2 DLX1 ZIC1 NR2F1 SIM2 DKK1 GLI2 ATF3 EMX2 HOXD9 PAX6 HIC1
BMP4 CELSR1 TBX1 TBX4 BMP7 EN2 HAND1 HAND2 FOXQ1 CACNA1A IGFBP2 OTX1 INSM1 EFNA2 EVX1 FGFR2 SP8 BMP2 SP5 HOXB13 MSC PLPPR3 ISL1 SHISA2 CCN2
LHX8 MECOM NOG FZD9 DLX5 FOXG1 EGR3 MAF FOXF2 LGALSL GDF15 ALX1 NPPC DMRTA2 TBX5 PAX1 HOOK2 FOXB1 MEIS2 HOXD8 GDNF HHAT RGMA DIO3 FOXC2
SIX2 IRX5 HAS2 FZD8 ZIC2 SMOC2 NELL2 LMX1A FOXD1 GFI1 CXCL12 LRIG1 WT1 PXDN PPARG ID4 ID3 NR5A1 IGFBP3 GAS1 IRX2 TWIST2 FOXF1 CHD6 ALDH1A2
SOX11 PRRX1 GREM1 TLX3 ONECUT2 FZD7 CYP26B1 CCN1 RUNX3 SLIT2 IGF2 DLX2 PRDM1 GATD3 HOXA13 LHX9 MRTFA SHOX2 MELTF MOCOS KIT WNT3 CXCL14 IRX1 ZIC5
HOXC4 CXCR4 HOXA10 HOXC10 TBXT FLT1 TBX18 SATB2 FEZF2 HECA CADPS2 COL4A2 ONECUT1 EDN1 WNT5A PCDH8 PAX2 PAX3 HOXD13 SNAI1 RUNX1 SALL4 BARHL2 WNT11 MYB
EFNA5 HOXD11 FGFR1 DDR2 BDNF CDH11 TBX20 ZIC3 CCL2 COL2A1 ALDH1A3 PAX7 MNX1 HEY2 SOCS3 PRDM16 CDX2 DUSP6 FOXL1 HLX RFX4 FBN2 COL5A1 EYA2 GATA5
HOOK1 NTF3 HOXA5 MME IGFBP5 LHX6 KLF2 CBLN1 LGALS12 AJAP1 SOX1 ESR1 C1QTNF1 LHX5 NR4A2 NCAM1 NFATC1 FRZB FZD10 PROX1 HOXC9 KLF5 LOXL2 CXCL10 DUSP4
NTRK2 JUNB HEY1 POU4F1 MYC RET FLI1 PDE10A GFRA1 FGF8 PCDH7 AXIN2 HOXD10 PLPP3 PAX5 CEBPA HOXC6 CDH2 COLEC12 COMP CADM1 SMAD6 HS3ST3B1 HOXB2 GLI3
OLIG2 HOXA7 LMO2 THBS1 ADM NEFL SULF2 NEUROD1 VSIG2 CXXC1 ANK1 SIM1 ASCL1 DLX3 HOXB9 DLK1 KRT8 SALL3 DMRT2
